Organism: Mus musculus
Source: Enrichr library MGI Mammalian Phenotype 2017
Set type: genes associated with a phenotype

Genes (11):
- Wnt9a (WNT family member 9A)
- Nkx3-2 (NK3 homeobox 2)
- Tbx15 (T-box 15)
- Mks1 (MKS transition zone complex subunit 1)
- Runx2 (runt related transcription factor 2)
- Mn1 (Mn1 proto-oncogene, transcriptional regulator)
- Pcgf2 (polycomb group ring finger 2)
- Sp3 (trans-acting transcription factor 3)
- Cdx1 (caudal type homeobox 1)
- Tcf15 (transcription factor 15)
- Foxc2 (forkhead box C2)

Gene list: MP:0000078 abnormal supraoccipital bone morphology
